ceramide biosynthetic process
Candida parapsilosis CDC317, Gene Ontology annotations

The chemical reactions and pathways resulting in the formation of ceramides, any N-acylated sphingoid.

Identifier: GO:0046513
Synonyms: ceramide anabolism; ceramide biosynthesis; ceramide formation; ceramide synthesis
Parent terms: is a ceramide metabolic process; is a sphingolipid biosynthetic process
Aspect: biological process
Evidence codes: IEA electronic annotation

Genes annotated directly (1):
- LAC1 (Lac1p): acts upstream of or within, IEA
